Gene list: PMC3152294__F1
Species: Homo sapiens
Database: Harmonizome dataset PFOCR Pathway Figure Associations 2023
Description: Differentiation of the ductal epithelium and smooth muscle in the prostate gland are regulated by the Notch/PTEN-dependent mechanism (Pathway Figure Optical Character Recognition, )
Study: PMC3152294
Link: https://pfocr.wikipathways.org/figures/PMC3152294__F1.html
Set type: pathway

Genes (9):
NOTCH2, NOTCH4, NOTCH3, NOTCH1, AR, HES5, HES1, HEY1, HEY2
